Compound: RKI-1447
Species: Homo sapiens
Database: Probes & Drugs

Targets (8):
- CDC42BPA (CDC42 binding protein kinase alpha): inhibitor; biochemical pActivity 8.54
- DMPK (DM1 protein kinase): inhibitor; biochemical pActivity 7.47
- LIMK1 (LIM domain kinase 1): inhibitor; biochemical pActivity 8.76
- MYLK (myosin light chain kinase): inhibitor; biochemical pActivity 7.81
- PAK1 (p21 (RAC1) activated kinase 1): inhibitor; biochemical pActivity 9.0
- PKN1 (protein kinase N1): inhibitor; biochemical pActivity 9.0
- ROCK1 (Rho associated coiled-coil containing protein kinase 1): inhibitor; biochemical pActivity 9.0
- ROCK2 (Rho associated coiled-coil containing protein kinase 2): inhibitor; biochemical pActivity 9.0
